microRNA set: CCDC59
Species: Homo sapiens
Database: miEAA, miRTarBase mature

microRNAs (33):
- hsa-miR-199b-3p
- hsa-miR-216b-5p
- hsa-miR-216a-5p
- hsa-miR-5582-5p
- hsa-miR-4755-3p
- hsa-miR-1228-3p
- hsa-miR-128-3p
- hsa-miR-222-5p
- hsa-miR-6787-3p
- hsa-miR-548u
- hsa-miR-4269
- hsa-miR-24-3p
- hsa-miR-6715b-5p
- hsa-miR-383-3p
- hsa-miR-4673
- hsa-miR-199a-3p
- hsa-miR-216a-3p
- hsa-miR-192-3p
- hsa-miR-3681-3p
- hsa-miR-342-3p
- hsa-miR-936
- hsa-miR-3065-3p
- hsa-miR-3129-5p
- hsa-miR-6895-5p
- hsa-miR-137-3p
- hsa-miR-1972
- hsa-miR-375-3p
- hsa-miR-7161-5p
- hsa-miR-4797-3p
- hsa-miR-16-5p
- hsa-miR-4645-5p
- hsa-miR-5693
- hsa-miR-4284
